# PMC4891818-srep27114-s5.xls-CSNK1G2-symbol CSNK1G2

Organism: Homo sapiens
Source: Enrichr library Rummagene kinases
Set type: gene sets mined from supplementary tables of open-access papers
Resource: https://rummagene.com/

Genes (449):
DDX6, MRPS31, NISCH, RUVBL2, ASPH, APOBEC3H, KARS1, SRP72, NIFK, NUCLEOLIN, PLRG1, MRPS34, ATP5F1C, RPL36AL, ATP6V1H, HRNR, KRT71, IPO7, H1-5, DHX15, PCNA, MRPS9, TUBB4B, PYHIN1, MRPS22,
SKIC8, YBX1, RPL13A, MRPS27, COPS4, RNH1, TFAM, ITGB4, HNRNPUL2, TUBA1C, SLC16A3, LGALS3BP, NCBP1, SNRPB, PDHB, RUVBL1, KPNA3, SRSF2, RPS14, RPS19, RPS2, RPL15, TSLIG3A, ATP1A2, HADHA,
EMD, HSP90AB1, CTNNA1, EGFR, RPS7, PWP1, TBL2, ACTB, LRPPRC, CAPRIN1, KRT18, MVP, PFKP, RBM39, SF3B2, TFRC, DAP3, SYT8, RPL19, RCN2, H1-0, APOBEC3G, FIP1L1, AHCYL1, JUP,
RPS8, KIAA1217, HNRNPAB, HNRNPA2B1, DDX50, RPLP1, NKTR, RPS25, RBMS2, HNRNPR, RPL22, ERLIN2, CFAP20, NDUFS1, RPS23, PTCD3, GTF2I, RPL8, HNRNPM, HNRNPH1, TMEM165, DDX27, EPHA2, DDX1, IARS1,
MYO6, HSP90AA4P, FBXO3, DLAT, RBM4, IGF2BP3, EIF2S3B, GRSF1, SRP68, HSPG2, ATP5F1B, SLC25A4, RRP8, DSG3, ITGA6, PPM1G, CHCHD3, RPS11, RPL23, RPS4X, MTDH, DHX36, G3BP1, DSP, FAR1,
MNDA, RPL10L, VDAC2, BCR, RPS15, TUBB3, HNRNPF, EML3, DDX18, ATXN2L, CSNK2A1, GNL3, PUF60, DDX20, MRPS21, GPC1, TUBA1A, PRKDC, HSP90AB3P, RPL24, DHX57, STOM, SRPK1, UQCRC2, SRRM2,
POP1, YWHAG, FKBP8, KIF1B, RPL9, DDX3X, SYNCRIP, CERT1, CDC5L, PYM1, RPL4, KRT14, SNRPD1, CSNK1G1, NPM1, IGF2BP2, DDX21, ABCF1, CKAP4, PABPC4, TCP1, SSR4, PLEC, MARK2, EIF2S3,
DDX17, RPL5, PKM, MRPS10, RPS24, SRSF11, ZNF281, RBM28, PPP6R3, SLC25A3, RPLP0P6, AKAP8L, XRCC6, DDB1, SYBU, ELOA, NSUN2, HNRNPCL4, ATAD3B, NCBP2, EIF2S2, IPO9, SLC25A13, RPS5, DDX55,
CEP170, SPATS2, TRA2B, SNRPF, PTBP1, LAMA5, EEF1B2, DYNC1H1, NOP2, RBFOX2, RPL12, DDX5, NDUFS7, PHGDH, RPL11, CSNK1G3, PABPC1, RFC5, RPL37AP8, ASCC3, TMCO1, ELAVL1, ATP1A1, SSR1, DNAJC10,
S100A11, PRPF19, H1-2, GPATCH4, RPL3, RPL18, PRRC2C, RPS3A, GTF3C1, PRKRA, SNX17, TUBA4A, APOBEC3F, SEC61A1, LARP1, ATAD3A, USP9X, ATP2A2, RPS3, HDAC2, SDC1, DDX28, CCT6A, FUS, UPF1,
CAD, PPP2CA, RFC4, PABPC3, COPS3, LUC7L3, TRMT6, GANAB, SRSF8, RSL24D1, WDR5, YAE1, ATAD3C, MYO1B, HNRNPC, XPOT, DICER1, GRWD1, HNRNPA3, ACSL1, IFNGR1, PRDX1, FXR1, SFPQ, HSPA5,
PPP6R1, PURB, KRT1, LSM14B, RNPS1, AHCYL2, EEF1A1, CAVIN2, AP2B1, RPS9, CSNK2A3, ERLIN1, RRBP1, GCN1, KRT9, VRK2, FASN, RFC1, RSL1D1, CDH3, NOP16, CTNNB1, HNRNPCL1, SNRNP70, EIF2S1,
SERBP1, SCAMP3, MOV10, YBX3, MTPAP, ARHGEF2, NAT10, AMPD1, COPA, C1QBP, TUBB2A, DKC1, IQGAP1, HNRNPD, KRT16, ACTBL2, RPS10, RPS6, KIF2A, RBM34, RPL6, CAND1, RPL14, ATP5F1A, HNRNPUL1,
DNAJC9, BRIX1, RPS27, TFG, CANX, MYBBP1A, FAM120A, SSB, AP2A2, RPL7A, ACTA2, ILF2, H1-1, ACADM, HNRNPK, SKP1, HSP90AA1, RPS16, DHX9, MRPS18B, IPO4, KRT13, RPL23A, UTP15, RPL22L1,
PURA, SQSTM1, EXOSC6, EIF2AK2, ZC3HAV1, RPS13, LYAR, AP2A1, HNRNPA1L3, HSPD1, HSPA8, TUBB6, RPL30, MRPL22, KRT5, XRCC5, SF3B3, GPATCH8, SRP14, DSG2, HNRNPA1L2, CSNK1G2, TECR, RPL27, GCAT,
RPS17, FLII, LRRC59, TIMM50, SQOR, HSPA1L, RPL27A, EEF1A1P5, RPL31, AIFM1, STAU1, DDX24, PCBP2, NOP56, DPM1, SART3, LUC7L2, CTPS1, RTCA, HNRNPA0, RPL36A, HSPA9, CAVIN1, KPNB1, TTN,
RPS15A, RPLP2, ILF3, EIF6, RPL38, RPLP0, EPRS1, TSR1, RPN2, PSMC1, APOBEC3B, SOX15, EXOSC3, HNRNPCL2, ALYREF, RRP12, EWSR1, RPL36, RPL37A, PRPF8, DNAJA1, KRT10, SLC25A5, RPL10A, DNAJB11,
TAF15, TUBB1, HNRNPA1, KRT2, DNAJA2, HADHB, SMARCA5, RPL13, NCBP2L, STRAP, TUT7, HNRNPU, RTCB, FARP2, XRN2, DARS1, TUBB, APOBEC3D, AP1B1, YTHDC2, DHX30, KRT75, FAT1, TOP1

Study: PMC4891818
